Organism: Mus musculus
Source: Alliance of Genome Resources curated wild-type expression
Aspect: anatomical structure

Genes expressed here (9):
- Folr1 (folate receptor alpha): (TS28, immunohistochemistry) PMID:27122634
- Mir155 (microRNA 155): (TS28, RT-PCR) PMID:32507875
- Ghr (growth hormone receptor): (TS28, immunohistochemistry) PMID:9144201
- Smad2 (SMAD family member 2): (TS28, RT-PCR) PMID:32507875
- Cnih1 (cornichon family AMPA receptor auxiliary protein 1): (TS28, RT-PCR) PMID:10022955
- Slc19a1 (solute carrier family 19 (folate transporter), member 1): (TS28, immunohistochemistry) PMID:27122634
- Bcl2 (B cell leukemia/lymphoma 2): (TS28, RT-PCR) PMID:32507875
- Cpt1b (carnitine palmitoyltransferase 1b, muscle): (TS28, RT-PCR) PMID:20686180
- Ric8a (RIC8 guanine nucleotide exchange factor A): (TS28, immunohistochemistry) PMID:26062014

Structure: cumulus of mature follicle
Identifier: EMAPA:30783
Parent terms: part of germinal cell of mature follicle
